# glycoprotein catabolic process (GO:0006516)

Organism: Danio rerio
Source: FishEnrichr library GO Biological Process GeneRIF
Set type: genes linked to the term through PubMed papers that mention both

Genes (9):
- 192346
- nppa (natriuretic peptide A)
- klf2a (KLF transcription factor 2a)
- yap1 (Yes1 associated transcriptional regulator)
- wwtr1 (WW domain containing transcription regulator 1)
- nrxn2a (neurexin 2a)
- heg1 (heart development protein with EGF like domains 1)
- nppb (natriuretic peptide B)
- krit1 (KRIT1 ankyrin repeat containing)
